Organism: Homo sapiens
Source: Harmonizome dataset GO Biological Process Annotations
Set type: biological process
Association: gene-biological process associations from curated gene annotations
Measurement: association by literature curation

Genes (28):
SALL3, IFT122, HHIP, PRKACA, RB1, WNT7B, GPR37L1, GLIS2, FGFR3, GPR161, PRKACB, SUFU, IFT54, RFX4, RUNX2, KCTD11, BTRC, GPC3, TULP3, CD3E, GAS1, SERPINE2, SALL1, GLI3, KIF7,
ULK3, PTCH1, PTCH2

Gene list: negative regulation of smoothened signaling pathway
Any process that stops, prevents, or reduces the frequency, rate or extent of smoothened signaling. (Gene Ontology, GO_0045879)
Link: http://amigo.geneontology.org/amigo/term/GO:0045879
